PRRX1 (paired related homeobox 1)
Homo sapiens, ChEA3 tissue library, hematopoietic

Content: genes co-expressed with the factor in samples of this tissue

Co-expressed genes (300):
NT5E, BLID, LPAR1, FAT1, PDGFRA, WNT5A, KCNMA1, PCDH18, IFNWP19, MXRA8, DDR2, CLMP, ADAMTS1, CDH11, VEGFC, DCBLD2, GNG12, FBN1, TBX15, PSD3, MRGPRF, PLXNA1, PDGFRB, IRS1, MEDAG,
ETV1, LAMC1, CAVIN3, LRP1, THBS2, SHISAL1, NIBAN2, RGMB, SCARA3, FSTL1, TNC, PTGFR, NOTCH3, CA12, FAP, IGFBP6, C11orf87, SLC1A1, PCDHGA12, MMP14, FN1, ISLR, LTBP2, ZCCHC24, SULF1,
GPR39, ARMCX2, RND3, ITGBL1, RP11-81B10.2, KITLG, IGFBP3, BDKRB2, PAMR1, LOXL1, HOXC10, HTRA1, WWTR1, RP11-235P11.1, NTN4, SNED1, ITGB5, FNDC4, TMEM47, CLIC4, DKK3, AMOTL2, GAS6, ERRFI1, HMCN1,
EVA1A, MMP2, B3GNT9, FZD8, LAMA4, MRC2, SLIT2, COL6A1, PPP1R3C, MYOF, CAVIN1, SNX7, TWIST2, MEIS3P1, TMEM171, RP11-795J1.2, IFNE, SPATA18, SEMA5A, OLFML3, COL5A2, EDIL3, KIRREL1, SERPINE2, COPZ2,
LOX, LAMB2, TNFRSF12A, LURAP1L, ADAMTS5, SNPH, RCN3, GALNT5, FKBP10, COL1A2, PLAT, GLIS3, CAV1, CHPF, PHLDA1, FIBIN, ADAMTS6, COL6A3, MYO1B, CD151, CCN1, SH3PXD2B, SYDE1, AHNAK2, SPOCK1,
CALD1, RPEP1, SERPINE1, EFEMP2, ESM1, VASN, EXT1, EPAS1, TUBB3, NTM, RPS6KA2, MET, RAB23, COL16A1, OSMR, ADAM12, EPS8, TEAD1, SEMA3C, SOX9, SGCD, CHSY3, PDLIM4, SPARC, PRSS23,
KRT34, DCN, SIX2, ARSJ, KRTAP1-5, DSEL, PCDHGC5, PLPP3, TBX18, PARVA, BOK, ITGB1, LAMB1, SERPINH1, WLS, THY1, CEMIP, ITPR3, C1R, RP11-136F16.2, LYPD1, PCOLCE, TRAM2, COL3A1, LTBP1,
LRIG3, PTX3, WNT5B, AC008522.1, COL6A2, COL14A1, HSPA12A, INHBA, HSPB2, GFRA1, JCAD, TFPI2, ADAMTS12, ITGAV, EBF3, NGF, MFGE8, TGFBI, PPL, TRPC4, C1S, NNMT, NRG1, GPX8, FOXD1,
STC2, FRMD6, LUM, LRRC15, GFPT2, ELN, BDNF, NBL1, SMAD6, GPC1, ADAMTSL1, FJX1, KCNK15, RAB11FIP5, PRICKLE2, FBXL7, HSPB8, CCND1, CEP170B, EGFR, CRIM1, SPSB1, CAP2, KRTAP1-1, TPM1,
TAGLN, CDR1, TBX2, PCDHGA4, NFATC4, CTHRC1, COL1A1, IRX2-DT, KDELR2, TIMP3, MOXD1, POSTN, LIF, PCDHGB5, PEA15, ANGPTL2, LIMA1, LOXL2, ACTA2, COL12A1, HSPB7, KCND2, CCDC80, NQO1, KRT33B,
CD248, CCN4, GJA1, VEGFA, RARG, GEM, PLEC, GLIS1, SEPTIN10, CSPG4, FAM114A1, SEC23A, ANXA2, FST, AC004231.7, PPIC, CD276, EFEMP1, STC1, UGDH, FHOD3, ANTXR1, DIP2C, KRT16, FAM180A,
RAI14, TPM2, TGFBR2, BNC2, CAPN2, GPC6, SIX1, TPBG, LAMA2, GLT8D2, GAS1, PCDHGA2, NCS1, CD59, MYL9, CDC42EP5, BRINP1, GLIS2, TNS2, COL4A2, CERCAM, NDST1, RASSF8, COL5A1, C8orf48
